tle1
Homo sapiens, Harmonizome dataset GeneRIF Biological Term Annotations

transducin-like enhancer of split 1 (E(sp1) homolog, Drosophila).  (NCBI Entrez Gene Database, 7088)

Set type: biological term
Association: gene-biological term associations from literature-supported statements describing functions of genes
Measurement: association by literature curation

Genes (21):
- TLE4 (TLE family member 4, transcriptional corepressor)
- TLE1 (TLE family member 1, transcriptional corepressor)
- IFNGR2 (interferon gamma receptor 2)
- PROP1 (PROP paired-like homeobox 1)
- CDX2 (caudal type homeobox 2)
- ESRRG (estrogen related receptor gamma)
- DSC2 (desmocollin 2)
- IL6ST (interleukin 6 cytokine family signal transducer)
- PNRC2 (proline rich nuclear receptor coactivator 2)
- RUNX1T1 (RUNX1 partner transcriptional co-repressor 1)
- DSC3 (desmocollin 3)
- PITX1 (paired like homeodomain 1)
- DSC1 (desmocollin 1)
- CDH1 (cadherin 1)
- HESX1 (HESX homeobox 1)
- PTRH2 (peptidyl-tRNA hydrolase 2)
- SIRT1 (sirtuin 1)
- TLX1 (T cell leukemia homeobox 1)
- ESR1 (estrogen receptor 1)
- NOD2 (nucleotide binding oligomerization domain containing 2)
- TLE3 (TLE family member 3, transcriptional corepressor)
